microRNA set: Epha8
Species: Mus musculus
Database: miEAA, miRTarBase mature

microRNAs (1):
mmu-miR-34b-5p
